# arteriolosclerosis

Organism: Homo sapiens
Source: Harmonizome dataset DISEASES Text-mining Gene-Disease Association Evidence Scores
Set type: disease
Association: gene-disease associations from automated text-mining of biomedical literature
Measurement: association by text-mining

Genes (36):
- MPV17 (mitochondrial inner membrane protein MPV17)
- KCNJ13 (potassium inwardly rectifying channel subfamily J member 13)
- CDC123 (cell division cycle 123)
- ACRBP (acrosin binding protein)
- CAMK1D (calcium/calmodulin dependent protein kinase ID)
- LDB1 (LIM domain binding 1)
- LRRC38 (leucine rich repeat containing 38)
- CABIN1 (calcineurin binding protein 1)
- CD79A (CD79a molecule)
- ZFHX3 (zinc finger homeobox 3)
- FBXL20 (F-box and leucine rich repeat protein 20)
- TSPAN8 (tetraspanin 8)
- JAZF1 (JAZF zinc finger 1)
- REN (renin)
- CR2 (complement C3d receptor 2)
- CD68 (CD68 molecule)
- RARRES2 (retinoic acid receptor responder 2)
- PTPRC (protein tyrosine phosphatase receptor type C)
- LGR5 (leucine rich repeat containing G protein-coupled receptor 5)
- GNB3 (G protein subunit beta 3)
- SPG7 (SPG7 matrix AAA peptidase subunit, paraplegin)
- OR10T2 (olfactory receptor family 10 subfamily T member 2)
- APOE (apolipoprotein E)
- HSPG2 (heparan sulfate proteoglycan 2)
- PCSK9 (proprotein convertase subtilisin/kexin type 9)
- EDNRB (endothelin receptor type B)
- CMA1 (chymase 1)
- TFPI (tissue factor pathway inhibitor)
- CD34 (CD34 molecule)
- AGTR1 (angiotensin II receptor type 1)
- KCNJ11 (potassium inwardly rectifying channel subfamily J member 11)
- C3 (complement C3)
- TBX1 (T-box transcription factor 1)
- HLA-C (major histocompatibility complex, class I, C)
- INS (insulin)
- ALB (albumin)
